# stress response to cadmium ion (GO:1990170)

Organism: Caenorhabditis elegans
Source: WormEnrichr library GO Biological Process AutoRIF Predicted zscore
Set type: genes predicted for the term from their co-expression with genes already linked to it

Genes (200):
aap-1, acl-11, apc-1, ape-1, arcp-1, atl-1, B0001.3, bath-11, bath-14, bath-34, bath-7, bli-4, bpl-1, C05D11.1, C09D4.4, C14C10.2, C17G10.1, C18H2.2, C27F2.7, C28H8.3, C30G12.6, cars-2, catp-6, catp-8, ced-7,
cfp-1, cogc-3, cua-1, cyk-3, dars-2, dcaf-1, ddb-1, dgk-3, dgk-4, dis-3, dnj-8, dom-3, drp-1, duo-2, E02H9.2, EEED8.14, efr-3, ego-1, ehbp-1, eif-2A, elpc-1, esyt-2, F09E5.10, F23H11.2, F25G6.9,
F46B6.6, F46F11.1, F54B3.1, F55A11.4, F55A3.2, F55A3.6, F55A3.7, fask-1, fbxa-117, fbxa-118, fbxa-129, fbxa-193, fbxa-203, fbxa-94, fbxa-95, fbxc-43, fbxl-3, fem-1, figl-1, gbb-2, gcy-28, gldr-2, gly-13, golg-5, gop-1,
got-2.1, gro-1, heri-1, hgap-2, hmgr-1, hrpk-2, hsp-75, iars-1, iars-2, ilcr-1, ints-2, jnk-1, K05C4.5, K06B9.4, K10C3.5, kdin-1, kin-18, lars-1, lars-2, let-363, let-716, letm-1, lst-6, M162.9, met-2,
mma-1, mpz-1, mre-11, mtk-1, mtm-1, mtm-6, mut-14, mut-7, nca-2, nfi-1, ngp-1, nhr-20, noa-1, nrde-1, nrde-2, nrx-1, nsf-1, ocrl-1, osm-3, parg-1, parn-1, pde-1, pdfr-1, phka-1, pink-1,
pld-1, pmr-1, pnc-1, polq-1, pstk-1, puf-12, qui-1, R05D3.12, R11D1.1, rbd-1, rde-1, rev-3, rha-2, rmh-1, rpc-1, rpoa-2, rrf-3, rtel-1, sec-5, skih-2, smc-6, smg-1, smg-3, smgl-1, snpc-4,
snx-27, T04C9.1, T05H10.1, T14B4.1, T24H10.4, T26A5.6, tag-151, tbc-8, tgt-1, toe-1, tra-2, trd-1, trpp-8, trr-1, ttc-37, twk-39, ubr-1, ubr-4, unc-13, unc-26, unc-79, usp-46, utp-20, vars-1, viln-1,
vps-16, vps-51, vps-8, W06A11.4, wdr-83, wrn-1, Y102A5C.35, Y106G6G.2, Y45F10D.7, Y47G7B.2, Y48G1BM.8, Y50D4A.1, Y54E10A.11, Y57A10A.2, Y57A10A.4, Y61A9LA.12, Y71H2B.11, Y71H2B.5, ythc-2, zim-3, ZK1236.1, znfx-1, ztf-17, ztf-7, ztf-8
